PAX1
Homo sapiens, miEAA, miRTarBase mature

microRNAs (13):
- hsa-miR-29b-2-5p
- hsa-miR-3121-5p
- hsa-miR-3124-3p
- hsa-miR-4660
- hsa-miR-5087
- hsa-miR-5193
- hsa-miR-6079
- hsa-miR-646
- hsa-miR-659-3p
- hsa-miR-660-3p
- hsa-miR-671-5p
- hsa-miR-6828-5p
- hsa-miR-9-5p
